# asymmetric synapse

Organism: Canis lupus familiaris
Source: Gene Ontology annotations
Aspect: cellular component
Evidence codes: IEA electronic annotation

A type of synapse occurring between an axon and a dendritic spine or dendritic shaft. Asymmetric synapses, the most abundant synapse type in the central nervous system, involve axons that contain predominantly spherical vesicles and contain a thickened postsynaptic density. Most or all synapses of this type are excitatory.

Genes annotated directly (1):
- GSG1L (GSG1 like): located in, IEA

Further genes annotated to more specific terms (216):
A0A8I3MU88, ABHD17A, ABHD17B, ABHD17C, ABLIM1, ADAM10, ADAM22, ADCY8, ADD1, ADD2, ADD3, ADGRA1, ADGRB1, ADGRB3, AKAP5, ALS2, ARHGAP33, ARHGAP44, ARHGEF2, ARHGEF9, ATP2B2, ATP7A, BCR, BMPR2, BNIP3,
BSN, C1QL1, C1QL2, CACNA1C, CACNG2, CACNG3, CACNG4, CACNG5, CACNG7, CACNG8, CAMK1, CAMK2A, CAMK2B, CAMK2D, CAMK2G, CAP2, CASP3, CDH2, CLSTN2, CLSTN3, CNKSR2, CRHR1, CSMD2, CTNNA2, CTNNB1,
CTNND2, DAGLA, DBNL, DCC, DGCR8, DISC1, DLG1, DLG2, DLG3, DLG4, DLG5, DMTN, DNAJC6, DPYSL2, DROSHA, DTNBP1, DVL1, EEF2K, EGLN1, EIF3A, ELFN1, ELFN2, EPS8, ERBB4, ERBIN,
FBXO45, FGF22, GAP43, GNG3, GOPC, GPER1, GPHN, GPR158, GRIA1, GRIA3, GRID1, GRID2, GRID2IP, GRIK2, GRIK3, GRIK5, GRIN1, GRIN2A, GRIN2B, GRIN2C, GRIN2D, GRIN3A, GRIN3B, GRM1, GRM5,
GSK3B, HOMER1, HOMER2, HOMER3, IGSF21, IGSF9B, INPP4A, INSYN1, INSYN2A, IQSEC2, IQSEC3, ITGB1, KALRN, KLHL17, LIN7A, LIN7B, LIN7C, LINGO3, LOC483087, LRFN1, LRFN2, LRFN4, LRFN5, LRRC1, LRRC4,
LRRC4B, LRRC4C, LRRC7, MAP1B, MAP2, MAPK8IP2, MAPKAPK2, MAPKAPK3, MAPKAPK5, MIB1, MPDZ, NCS1, NECTIN3, NETO1, NETO2, NEURL1, NGFR, NOS1, NOTCH1, NPTN, NTRK2, OPCML, PAK6, PALM, PDPK1,
PICK1, PKP4, PLEKHA5, PLPPR4, PLXNA4, PLXNC1, PPP1CA, PPP1R9A, PPP1R9B, PRICKLE1, PRKCG, PRKN, PRR7, PSD, PTEN, PTK2B, PTPRO, PTPRS, QTRT1, RGS14, RGS7BP, RNF112, RPL14, RPS13, RPS25,
RPS27, RPS3, RTN1, RTN2, RTN3, RTN4, SAMD14, SCRIB, SEMA4B, SEMA4C, SEMA4F, SH2D5, SHANK1, SHANK2, SHANK3, SHISA6, SHISA7, SHISA8, SHISA9, SIGMAR1, SLC8A3, SLITRK1, SLITRK3, SORCS2, SORCS3,
SORT1, SRCIN1, SRGAP2, SYN1, SYN2, SYN3, SYNDIG1, SYNGAP1, SYT11, TANC1, TAX1BP3, TMEM108, TSC2, UBE3B, USP50, USP8

Identifier: GO:0032279
Synonyms: Gray's type I synapse
Parent terms: is a neuron to neuron synapse
Child terms with annotated genes: postsynaptic density (211); mossy fiber rosette (1); asymmetric, glutamatergic, excitatory synapse (8)
